Delphinus capensis: curated Gene Ontology annotations
Source: UniProt-GOA
Evidence codes: ISS sequence or structural similarity

mitochondrial inner membrane (cellular component, GO:0005743)
- MT-CYB (Cytochrome b): located in, ISS
